Organism: Sus scrofa
Source: Gene Ontology annotations
Aspect: biological process
Evidence codes: IEA electronic annotation

Genes annotated directly (1):
- DOC2B (double C2 domain beta): involved in, IEA

Further genes annotated to more specific terms (4):
STXBP3 STXBP2 SYT1 STXBP1

GO term: calcium ion-regulated exocytosis of neurotransmitter
The release of a neurotransmitter into the synaptic cleft by exocytosis of synaptic vesicles, where the release step is dependent on a rise in cytosolic calcium ion levels.
Identifier: GO:0048791
Parent terms: is a synaptic vesicle exocytosis; is a calcium-ion regulated exocytosis
Child terms with annotated genes: fast, calcium ion-dependent exocytosis of neurotransmitter (1); presynaptic dense core vesicle exocytosis (3)
